Organism: Homo sapiens
Source: miEAA, miRTarBase mature

microRNAs (1):
hsa-miR-149-5p

microRNA set: OBSL1
